Organism: Homo sapiens
Source: Enrichr library lncHUB lncRNA Co-Expression
Set type: genes whose expression correlates most with the named gene across public RNA-seq samples
Resource: https://amp.pharm.mssm.edu/lnchub/

Genes (100):
ABHD8, ACSM3, ADGRL1, AGBL5, AHDC1, AKAP8L, ATN1, B4GALNT4, BICD1, BMX, BRD4, C1orf141, C2orf42, CDH23, CHERP, CIC, CPXM1, CRHR2, CRTC1, CTXN1, DCAF15, DCP1B, DNMT3A, EHMT2, ELK1,
ERF, FAM171A2, FBN3, FBXO21, FER1L5, GAL3ST3, GDF11, GPR156, HELT, HOXC4, HOXD3, HTR3C, HTR3E, IGF2BP2, ILF3, IMPG2, IRAG2, IRF2BPL, ISYNA1, KDM4D, KLHL14, LDB1, LINGO1, MAMLD1, MAP1S,
MEIS1, MLLT1, MSI1, MTA1, NCKAP5L, NTN3, PACS2, PBX2, PIK3R2, POU2AF2, PRR3, PSG9, PTPRS, RAVER1, RBM38, RFX1, RGS13, RGS21, SERTM1, SH2D6, SIN3B, SMARCA4, SMARCD1, SOX12, SYNGAP1,
TBC1D26, TEX22, TGIF2, TMEM121, TRO, ULK1, WASF1, WIZ, WT1, ZBTB46, ZCCHC3, ZFHX2, ZFP92, ZMYM3, ZNF362, ZNF384, ZNF414, ZNF467, ZNF503, ZNF512, ZNF618, ZNF653, ZNF679, ZNF709, ZNF738

Gene list: LINC02370
